Gene set: B Cell Kidney Human
Species: Homo sapiens
Database: Enrichr library CellMarker 2024
Set type: marker genes of a cell type
Resource: http://bio-bigdata.hrbmu.edu.cn/CellMarker/

Genes (667):
ABCB9, ABHD10, ACAD10, ACBD3, ACKR2, ACP5, ACSM2A, ACSM2B, ACSM3, ADAM19, ADAM28, AFF3, AFF4, AHCYL1, AIM2, AKAP12, AKAP8L, AKR1C1, ALG14, ALG8, ALKBH7, ALPL, AMN1, AMT, ANAPC5,
ANK2, ANKHD1, ANKRD13A, ANKRD44, ANKS1B, AP1B1, AP1S3, APOM, APPL1, AQP7, ARHGAP24, ARID5B, ARL3, ARSA, ASB13, ASB15, ATF7IP2, ATG101, ATP2A3, ATP2B1, ATP6V0A1, ATRX, AVP, B3GALT6, BACH2,
BAK1, BANK1, BASP1, BCAS4, BCL11A, BCL2L11, BCL7A, BEND5, BET1L, BHLHE41, BICD1, BIRC3, BLK, BLNK, BMP2K, BMP8B, BTK, BTLA, BTNL9, C1GALT1, CA2, CACNB4, CALB1, CAMK1D, CAPG,
CARMIL1, CASP2, CAV1, CBFA2T3, CBX7, CCDC106, CCDC191, CCDC32, CCDC50, CCDC81, CCN2, CCNB1, CCNB1IP1, CCNI, CCR6, CCR7, CCS, CCSER1, CD180, CD19, CD200, CD22, CD24, CD27, CD37,
CD40, CD52, CD55, CD69, CD74, CD79A, CD79B, CD82, CD83, CDCA7L, CDHR5, CDK14, CENPM, CEP120, CEP295, CEPT1, CERS4, CFI, CHAC2, CHD7, CHMP7, CHPF, CHPT1, CHTF8, CIITA,
CINP, CKAP4, CLDN10, CLPTM1L, CNKSR1, CNPY3, CNR1, CNR2, COA5, COBLL1, COCH, COL19A1, COL4A4, COL9A3, COQ4, CPNE5, CR1, CR2, CSNK1E, CSNK1G3, CTSH, CTXN3, CUL4B, CXCR4, CXCR5,
CXXC5, CYB561A3, CYB5R5, CYFIP2, CYSLTR1, DAAM1, DAPP1, DAXX, DDAH2, DDC, DDOST, DDX11, DDX3X, DENND5B, DERL3, DGKD, DHTKD1, DHX29, DLAT, DMTN, DNAJC10, DNAJC5B, DNAJC9, DNAL1, DPAGT1,
DPY30, DRAM2, DUSP22, DYNC2I2, E2F5, EAF2, EBF1, ECE1, ECSIT, EEF1B2, EEF1G, EEF2, EFHC1, EGFL7, EGLN1, EHHADH, EHMT1, EIF1AY, EIF3F, EIF4B, ELOA, EMC9, ENAM, EPN2, ERN2,
ERO1B, ERP29, EVI2B, EXOSC10, EZR, FA2H, FAM111B, FAM177B, FAM3C, FBL, FBXO3, FCER2, FCGR2B, FCHSD2, FCMR, FCRL2, FCRL5, FCRLA, FFAR1, FGB, FUT8, GALNTL6, GAPT, GEMIN7, GEMIN8,
GEN1, GGA2, GH1, GLDC, GLO1, GLRA3, GMDS, GMPPB, GNAO1, GNB5, GNG3, GNG7, GOLPH3L, GPC3, GPD1, GPM6A, GPR160, GPR18, GPR183, GPRC5D, GRAP, GRB2, GTF2H5, GUCD1, H3C1,
H4C9, HADHB, HCCS, HDAC9, HHEX, HIP1R, HLA-DMA, HLA-DMB, HLA-DOB, HLA-DPA1, HLA-DQA1, HLA-DQB2, HLA-DRA, HLA-DRB1, HLA-DRB5, HLA-E, HMGB3, HOXB6, HRK, HSH2D, HSP90AB1, HSPA13, HVCN1, HYI, IARS1,
ID3, IFI27L1, IFNGR2, IFRD2, IFT57, IGF1, IGF2BP1, IGFBP4, IGL, IGLL1, IGLL5, IL12A, IL13RA1, IL2RA, IL6, IL7, ING5, INPP5D, INTU, IRAG2, IRF8, ISG20, ITM2C, ITSN2, JADE3,
JCHAIN, JUP, KCNK5, KCNN3, KCNN4, KDM5D, KHDRBS2, KIF12, KIZ, KLF13, KLF2, KLHL14, KLHL5, LAGE3, LAMC1, LAMP5, LAPTM5, LARP6, LCN8, LDHD, LEMD3, LGALS13, LGALS3BP, LGMN, LGR4,
LHPP, LRRC4C, LRWD1, LSM12, LSM7, LTB, LY86, LY9, LYL1, LYN, LYPLA1, LYPLAL1, LYRM4, MACROD2, MAN1A1, MARCKSL1, MBD4, MCEE, MED22, MED31, MEF2A, MEF2C, METTL17, METTL25, METTL8,
MFN1, MGAT5, MICAL3, MIXL1, MMP7, MOB3B, MORN2, MOXD1, MPZL1, MRAP, MRPL24, MRPS16, MRPS2, MRPS25, MRPS27, MS4A1, MSL3, MT1E, MTCH2, MTHFD2L, MTSS1, MYBL2, MYC, MYCBP2, MYO1D,
MZB1, NAA50, NAP1L1, NAPSA, NBEAL1, NCF1, NCF4, NCOA3, NDUFAF6, NEK6, NEK8, NEK9, NFKB2, NFKBID, NFKBIE, NGLY1, NIBAN3, NIFK, NIPAL4, NKX6-2, NME4, NME7, NOC3L, NOP53, NPIPB15,
NPM1, NR3C2, NR4A1, NSA2, NT5DC2, NT5E, NUAK2, NUDT6, NUP88, NXPH4, OAS1, OAZ1, ODC1, ORAI2, ORC4, OSBPL10, OXCT1, P2RX5, PARP1, PARP14, PARP15, PAWR, PAX5, PCDH9, PCMTD1,
PDLIM1, PEG10, PFN2, PGM3, PHACTR1, PHGDH, PIGR, PIM3, PIP5K1B, PKHD1L1, PKIG, PLEKHF2, PLEKHG1, PLEKHG7, PLIN5, PLP2, PLPP5, PMP22, PNISR, PNOC, POU2AF1, POU2F2, PPM1K, PRCC, PRCD,
PRDM2, PRDM4, PRELID3B, PRKCB, PRMT1, PRODH, PRXL2A, PSENEN, PTGES2, PTOV1, PTPN6, PTPRK, PXK, PYCR1, QPRT, QRSL1, QTRT1, R3HDM4, RAB30, RAB3GAP1, RABEP1, RABEP2, RAD17, RAD50, RALGPS2,
RAPGEF5, RASGRP2, RASGRP3, RASSF6, RB1, RBBP7, RCL1, RCSD1, REPS2, REXO1, RGMB, RHBDD1, RHCG, RHEX, RHOBTB2, RHOH, RIC3, RIPOR2, RNASE6, RNASEH2B, RNASET2, RNF170, RNF25, RNGTT, RPL22,
RPL22L1, RPL23, RPS11, RPS13, RRAGC, RRAS2, RUBCNL, RUNDC1, RUVBL1, SAC3D1, SAV1, SC5D, SCAF4, SCIMP, SCPEP1, SDHB, SEC62, SEL1L3, SELENBP1, SELENOF, SELL, SEMA4B, SEPTIN6, SERTAD2, SESTD1,
SETBP1, SETMAR, SGO1, SGSM3, SH2B2, SHISA8, SHISAL2A, SHMT2, SHPRH, SIDT1, SIDT2, SIPA1L3, SIRT3, SKIC3, SLC1A4, SLC22A7, SLC25A32, SLC2A11, SLC2A6, SLC35B2, SLC35F2, SLC37A4, SLC44A1, SLC6A19, SLC7A9,
SMARCB1, SMC6, SMCHD1, SMDT1, SMIM14, SNN, SNRNP70, SNTA1, SNX2, SNX22, SNX29, SOBP, SORD, SOWAHD, SP100, SP140, SP140L, SPATC1L, SPATS2, SPIB, SPINT2, SRM, SSPN, ST6GAL1, ST6GALNAC4,
STAG3, STEAP1B, STRADB, STRBP, STX7, SUCLA2, SUCO, SWAP70, SYK, SYNGR2, SYNPO, SYPL1, SYVN1, TAF1D, TAF7, TAGAP, TASP1, TCEA1, TCEAL9, TCF19, TCF3, TCF4, TCL1A, TCOF1, TEFM,
TEX9, TFEB, THY1, TIFA, TIMD4, TIMM9, TIPIN, TKFC, TLE1, TLR10, TMEM154, TMEM156, TMEM243, TMUB2, TNFAIP8, TNFRSF13B, TNFRSF13C, TNFRSF17, TP53INP1, TPD52, TRAF3, TRAF5, TRAM2, TRAPPC8, TRIM38,
TRIP11, TSHR, TSPAN1, TSPAN13, TSPAN3, TTC14, TTN, TXNDC11, TXNDC5, UBE2J1, UBE2N, UGT2A1, UGT8, UHRF1, UPF2, UQCRH, USO1, USP8, UVRAG, UXT, VOPP1, VPREB3, WDFY4, WDR4, WFDC2,
WFS1, WNT16, XPNPEP2, YPEL3, ZBED5, ZBTB32, ZCCHC7, ZDHHC21, ZNF107, ZNF254, ZNF296, ZNF532, ZNF791, ZNF860, ZNF90, ZNF92, ZNG1E
